Organism: Homo sapiens
Source: miEAA, miRBase Seed family mature

microRNAs (1):
- hsa-miR-4766-5p

microRNA set: CUGAAAG
